# Abnormal NMDA-mediated Synaptic Currents MP:0002888

Organism: Mus musculus
Source: Enrichr library MGI Mammalian Phenotype Level 4 2024
Set type: genes associated with a phenotype
Resource: http://www.informatics.jax.org/

Genes (9):
Clstn1 Dlg4 Grin1 Grin2b Grin2c Mapk8ip1 Mapk8ip2 Slc6a9 Wasf1
